Relations of Homo sapiens TNIP1 in curated interaction databases, through Pathway Commons

TNIP1 interacts with A2ML1 (BioGRID) [PMID 36898370]; AARS1 (BioGRID) [PMID 36898370]; AATK (IntAct/BioGRID) [PMID 35384245]; ABCD3 (BioGRID) [PMID 36898370]; ABHD17A (IntAct/BioGRID) [PMID 21516116]; ABI2 (IntAct/BioGRID) [PMID 28514442, 33961781]; ACAD11 (BioGRID) [PMID 36898370]; ACO2 (BioGRID) [PMID 36898370]; ADGRA3 (BioGRID) [PMID 36898370]; ADH6 (IntAct/BioGRID) [PMID 21988832]; AGK (BioGRID) [PMID 36898370]; ALOX12B (BioGRID) [PMID 36898370]; AMY1A (BioGRID) [PMID 36898370]; AMY1B (BioGRID) [PMID 36898370]; AMY1C (BioGRID) [PMID 36898370]; ANXA1 (BioGRID) [PMID 36898370]; AP1M1 (IntAct/BioGRID) [PMID 25416956]; AP2B1 (BioGRID) [PMID 34079125]; APEH (BioGRID) [PMID 36898370]; ARG1 (BioGRID) [PMID 36898370]; ARHGAP5 (BioGRID) [PMID 36898370]; ARRB2 (BioGRID) [PMID 34031190]; ATAD3B (BioGRID) [PMID 36898370]; ATAD3C (BioGRID) [PMID 36898370]; ATF1 (BioGRID) [PMID 21988832].
TNIP1 interacts with ATG101 (BioGRID) [PMID 36898370]; ATG13 (BioGRID) [PMID 36898370]; ATP4A (BioGRID) [PMID 36898370]; AVL9 (BioGRID) [PMID 36898370]; AZGP1 (BioGRID) [PMID 36898370]; BANF1 (BioGRID) [PMID 36898370]; BCAR1 (BioGRID) [PMID 36898370]; BCL10 (BioGRID) [PMID 35099607]; BFSP1 (BioGRID) [PMID 33961781]; BIRC2 (IntAct/BioGRID) [PMID 30561431]; BLMH (BioGRID) [PMID 36898370]; BRK1 (BioGRID) [PMID 33961781]; BTF3 (BioGRID) [PMID 33644029]; BYSL (IntAct/BioGRID) [PMID 25416956, 32296183]; C8orf33 (IntAct/BioGRID) [PMID 32296183]; CA2 (BioGRID) [PMID 36898370]; CACNA2D2 (IntAct/BioGRID) [PMID 30561431]; CALCOCO2 (BioGRID) [PMID 33545068, 36898370]; CALML5 (BioGRID) [PMID 36898370]; CARD11 (BioGRID) [PMID 35099607]; CASP14 (BioGRID) [PMID 36898370]; CAT (BioGRID) [PMID 36898370]; CCDC112 (IntAct/BioGRID) [PMID 25416956]; CCDC121 (BioGRID) [PMID 21516116]; CCNG1 (IntAct/BioGRID) [PMID 21516116, 21988832, 25416956, 31515488].
TNIP1 interacts with CD82 (IntAct/BioGRID) [PMID 30561431]; CDC23 (IntAct/BioGRID) [PMID 32296183]; CDC37 (IntAct/BioGRID) [PMID 32296183]; CDIP1 (IntAct/BioGRID) [PMID 21516116, 25416956]; CDKN1A (IntAct/BioGRID) [PMID 21988832]; CDSN (BioGRID) [PMID 36898370]; CENPJ (IntAct/BioGRID) [PMID 26638075]; CEP135 (IntAct/BioGRID) [PMID 26638075, 34079125]; CEP152 (IntAct/BioGRID) [PMID 26638075]; CEP44 (IntAct/BioGRID) [PMID 26638075]; CEP97 (IntAct/BioGRID) [PMID 26638075]; CFAP53 (IntAct/BioGRID) [PMID 25416956]; CHMP4B (BioGRID) [PMID 36898370]; CHUK (HPRD) [PMID 14743216]; COCH (IntAct/BioGRID) [PMID 30561431]; COPB2 (HPRD) [PMID 14743216]; CORO6 (IntAct/BioGRID) [PMID 28514442, 33961781]; CPVL (BioGRID) [PMID 36898370]; CRHBP (IntAct/BioGRID) [PMID 26186194, 28514442, 33961781]; CST1 (BioGRID) [PMID 36898370]; CSTA (BioGRID) [PMID 36898370]; CTSD (BioGRID) [PMID 36898370]; CYSRT1 (IntAct/BioGRID) [PMID 32296183]; DAZAP2 (IntAct/BioGRID) [PMID 32296183]; DBN1 (BioGRID) [PMID 36898370].
TNIP1 interacts with DMD (BioGRID) [PMID 33961781]; DNAJC9 (BioGRID) [PMID 36898370]; DPPA4 (IntAct/BioGRID) [PMID 32296183]; DSC1 (BioGRID) [PMID 36898370]; DSC3 (BioGRID) [PMID 36898370]; DUSP16 (BioGRID) [PMID 33961781]; ECM1 (BioGRID) [PMID 36898370]; EFEMP1 (BioGRID) [PMID 21988832]; EHHADH (IntAct/BioGRID) [PMID 25416956, 31515488]; EIF1AY (BioGRID) [PMID 36898370]; EIF2B1 (BioGRID) [PMID 36898370]; EIF3C (IntAct/BioGRID) [PMID 30561431]; ELOA (IntAct/BioGRID) [PMID 32296183]; EMILIN2 (IntAct/BioGRID) [PMID 30561431]; ENTR1 (BioGRID) [PMID 29395067]; ENTREP1 (IntAct) [PMID 34927784]; ERP44 (IntAct/BioGRID) [PMID 28514442, 33961781]; EXOC1 (IntAct/BioGRID) [PMID 28514442, 33961781]; FABP5 (BioGRID) [PMID 36898370]; FADD (IntAct/BioGRID) [PMID 30561431]; FAM161A (IntAct/BioGRID) [PMID 25416956, 32296183]; FAM167A (BioGRID) [PMID 33961781]; FAM168A (IntAct/BioGRID) [PMID 25416956]; FBF1 (IntAct/BioGRID) [PMID 26638075]; FBXO31 (BioGRID) [PMID 36898370].
TNIP1 interacts with FH (BioGRID) [PMID 36898370]; FLG (BioGRID) [PMID 36898370]; FLG2 (BioGRID) [PMID 36898370]; FMR1 (BioGRID) [PMID 36898370]; FUS (IntAct/BioGRID) [PMID 21988832]; FXR1 (IntAct/BioGRID) [PMID 21653829]; GABARAPL1 (IntAct/BioGRID) [PMID 25416956, 31515488, 32296183]; GABARAPL2 (IntAct/BioGRID) [PMID 25416956, 32296183]; GBP1 (IntAct) [PMID 20010814]; GGCT (BioGRID) [PMID 36898370]; GIT2 (IntAct/BioGRID) [PMID 21988832]; GLB1 (BioGRID) [PMID 36898370]; GLG1 (BioGRID) [PMID 36898370]; GLMN (BioGRID) [PMID 33961781]; GPC4 (BioGRID) [PMID 36898370]; GRAP2 (IntAct/BioGRID) [PMID 26186194, 28514442, 33961781]; GSDMA (BioGRID) [PMID 36898370]; GSN (BioGRID) [PMID 36898370]; GTF2B (IntAct/BioGRID) [PMID 25416956, 31515488, 32296183]; GTF2H1 (IntAct/BioGRID) [PMID 21988832]; H2BC26 (IntAct/BioGRID) [PMID 30561431]; HAL (BioGRID) [PMID 36898370]; HAO2 (IntAct/BioGRID) [PMID 28514442, 33961781]; HAPLN3 (IntAct/BioGRID) [PMID 30561431]; HDAC1 (BioGRID) [PMID 29058807, 34709266].
TNIP1 interacts with HDDC3 (IntAct/BioGRID) [PMID 25416956, 33961781]; HDGF (BioGRID) [PMID 36898370]; HMGB2 (BioGRID) [PMID 36898370]; HMGN5 (BioGRID) [PMID 36898370]; HSPA5 (IntAct/BioGRID) [PMID 30021884]; IBA57 (BioGRID) [PMID 36898370]; IGLC2 (BioGRID) [PMID 36898370]; IGLL5 (BioGRID) [PMID 36898370]; IKBIP (IntAct/BioGRID) [PMID 28514442]; IKBKB (BioGRID) [PMID 35831314]; IKBKE (BioGRID) [PMID 21885437]; IKBKG (IntAct/BioGRID/HPRD) [PMID 14743216, 18212736, 20010814, 21988832, 30561431]; IRAK1 (BioGRID) [PMID 35213742]; KDM1A (BioGRID) [PMID 34709266]; KIFC3 (IntAct/BioGRID) [PMID 25416956, 32296183]; KRT8 (BioGRID) [PMID 34079125]; KRT83 (BioGRID) [PMID 36898370]; KRTAP19-3 (IntAct/BioGRID) [PMID 32296183]; KRTAP19-5 (IntAct/BioGRID) [PMID 32296183]; KRTAP19-7 (IntAct/BioGRID) [PMID 32296183]; KRTAP6-1 (IntAct/BioGRID) [PMID 32296183]; KRTAP6-2 (IntAct/BioGRID) [PMID 32296183]; KRTAP6-3 (BioGRID) [PMID 32296183]; KRTAP8-1 (IntAct/BioGRID) [PMID 32296183]; LAMA4 (IntAct/BioGRID) [PMID 30561431].
TNIP1 interacts with LANCL1 (BioGRID) [PMID 36898370]; LENG8 (IntAct/BioGRID) [PMID 32296183]; LGALS7 (BioGRID) [PMID 36898370]; LGALS7B (BioGRID) [PMID 36898370]; LIG3 (BioGRID) [PMID 36898370]; LITAF (IntAct/BioGRID) [PMID 32296183]; LMTK3 (IntAct/BioGRID) [PMID 35384245]; LRRC61 (BioGRID) [PMID 33957083]; LURAP1 (BioGRID) [PMID 33961781]; MAGEB18 (IntAct/BioGRID/HPRD) [PMID 16189514, 25416956]; MAGEH1 (IntAct/BioGRID) [PMID 25416956]; MAP1LC3A (IntAct/BioGRID) [PMID 25416956, 31515488, 32296183, 35213742]; MAP1LC3B (IntAct/BioGRID) [PMID 25416956, 31515488, 33545068]; MAP1LC3C (IntAct/BioGRID) [PMID 32296183]; MAP3K1 (BioGRID) [PMID 25260751]; MAPK1 (BIND/IntAct/BioGRID/HPRD) [PMID 12220502, 21988832, 26046540]; MAPK10 (BioGRID) [PMID 21988832]; MCM10 (IntAct/BioGRID) [PMID 21516116]; MCRS1 (IntAct/BioGRID) [PMID 32296183]; MDFI (BioGRID) [PMID 33961781]; MIB1 (BioGRID) [PMID 36898370]; MLF1 (IntAct/BioGRID) [PMID 30561431]; MOB1B (IntAct/BioGRID) [PMID 25416956]; MOB3C (IntAct/BioGRID) [PMID 25416956]; MORF4L1 (IntAct/BioGRID) [PMID 25416956, 31515488].
TNIP1 interacts with MORF4L2 (IntAct/BioGRID) [PMID 25416956, 31515488]; MOXD1 (IntAct/BioGRID) [PMID 30561431]; MPG (BioGRID) [PMID 36898370]; MYD88 (BioGRID) [PMID 22011580, 35213742]; MYH11 (IntAct/BioGRID) [PMID 30561431]; MYL9 (HPRD) [PMID 14743216]; MYO1B (BioGRID) [PMID 36898370]; MYO1C (BioGRID) [PMID 36898370]; NAB2 (IntAct/BioGRID) [PMID 28514442]; NBR1 (IntAct/BioGRID) [PMID 30561431, 33545068]; NCCRP1 (BioGRID) [PMID 36898370]; NDC80 (IntAct/BioGRID) [PMID 25416956, 29892012, 31515488, 32296183, 34079125]; NDNF (IntAct/BioGRID) [PMID 30561431]; NEFM (BioGRID) [PMID 36898370]; NFKB1 (IntAct/DIP/BioGRID/HPRD) [PMID 14743216, 19695220, 21988832, 25609649, 33961781, 35140242 and 2 more]; NFKB2 (HPRD) [PMID 14743216]; NFKBIA (BioGRID/HPRD) [PMID 14743216, 35831314]; NFKBIE (HPRD) [PMID 14743216]; NID2 (IntAct/BioGRID) [PMID 30561431]; NIFK (IntAct/BioGRID) [PMID 25416956]; NINL (IntAct/BioGRID) [PMID 26638075]; NME7 (IntAct/BioGRID) [PMID 21516116, 21988832, 25416956, 32296183]; NOD2 (BioGRID) [PMID 27812135]; NPM1 (BioGRID) [PMID 19732752]; NRP1 (BioGRID) [PMID 36898370].
TNIP1 interacts with NRSN1 (BioGRID) [PMID 33961781]; NUCKS1 (BioGRID) [PMID 36898370]; ODF2 (IntAct/BioGRID) [PMID 26638075]; OFD1 (IntAct/BioGRID) [PMID 26638075]; OPRM1 (BioGRID) [PMID 29237725]; OPTN (IntAct/BioGRID) [PMID 21516116, 21988832, 23414517, 25416956, 25910212, 26871637 and 7 more]; PCM1 (IntAct/BioGRID) [PMID 26638075]; PCNP (BioGRID) [PMID 36898370]; PDCD6 (BioGRID) [PMID 27716508]; PGK2 (BioGRID) [PMID 36898370]; PHF21A (BioGRID) [PMID 34709266]; PIBF1 (BioGRID) [PMID 32296183]; PIGR (BioGRID) [PMID 36898370]; PIGT (IntAct/BioGRID) [PMID 28514442, 33961781]; PIK3CD (BioGRID) [PMID 17632516]; PIK3R1 (BioGRID) [PMID 17632516]; PIN1 (IntAct/BioGRID) [PMID 21988832, 25416956, 32296183, 36898370]; PIP (BioGRID) [PMID 36898370]; PIP4K2C (BioGRID) [PMID 36898370]; PJA2 (IntAct/BioGRID) [PMID 30561431]; PLEKHB2 (IntAct/BioGRID) [PMID 30561431]; PLS1 (BioGRID) [PMID 36898370]; PML (BioGRID) [PMID 19732752]; PNKP (IntAct/BioGRID) [PMID 25416956, 32296183]; PNP (BioGRID) [PMID 36898370].
TNIP1 interacts with PODXL2 (IntAct/BioGRID) [PMID 30561431]; POMC (IntAct) [PMID 27107014]; POMGNT2 (BioGRID) [PMID 36898370]; POTEF (IntAct/BioGRID) [PMID 28514442, 33961781]; PPIL2 (BioGRID) [PMID 36898370]; PSMD10 (BioGRID) [PMID 36898370]; PSMD14 (BioGRID) [PMID 30745168]; PTPN23 (BioGRID) [PMID 34761192]; PTX3 (BioGRID) [PMID 33961781]; RAB11FIP5 (BioGRID) [PMID 36898370]; RABAC1 (IntAct/BioGRID) [PMID 21988832]; RALBP1 (IntAct/BioGRID) [PMID 25416956, 31515488]; RARA (BioGRID) [PMID 19732752]; RARG (BioGRID) [PMID 19732752]; RB1CC1 (BioGRID) [PMID 36898370]; RBCK1 (IntAct/BioGRID) [PMID 30561431]; RBFOX1 (IntAct/BioGRID/HPRD) [PMID 16713569]; RCOR1 (BioGRID) [PMID 34709266]; REL (HPRD) [PMID 14743216]; RELA (HPRD) [PMID 14743216]; RET (BioGRID) [PMID 26638075]; RNASE7 (BioGRID) [PMID 36898370]; RNF11 (BIND/IntAct/BioGRID/HPRD) [PMID 15231748]; RNF115 (IntAct/BioGRID) [PMID 30561431]; RNF31 (IntAct/BioGRID) [PMID 30561431].
TNIP1 interacts with RNF8 (IntAct/BioGRID) [PMID 32296183]; ROR1 (IntAct) [PMID 30561431]; RPL5 (HPRD) [PMID 9687515]; S100A7 (BioGRID) [PMID 36898370]; S100A9 (BioGRID) [PMID 36898370]; S100B (HPRD) [PMID 9923610]; SAMD4A (IntAct/BioGRID) [PMID 28514442, 33961781]; SBSN (BioGRID) [PMID 36898370]; SCFD1 (BioGRID) [PMID 36898370]; SDC2 (BioGRID) [PMID 36898370]; SDCBP (BioGRID) [PMID 36898370]; SDHA (BioGRID) [PMID 36898370]; SEC61A1 (BioGRID) [PMID 36898370]; SEC61A2 (BioGRID) [PMID 36898370]; SELPLG (BioGRID) [PMID 17632516]; SEMA4G (IntAct/BioGRID) [PMID 30561431]; SERPINB12 (BioGRID) [PMID 36898370]; SERPINB3 (BioGRID) [PMID 36898370]; SERPINB4 (BioGRID) [PMID 36898370]; SET (IntAct/BioGRID) [PMID 30561431]; SHARPIN (IntAct/BioGRID) [PMID 30561431]; SHTN1 (IntAct/BioGRID) [PMID 32296183]; SLC25A12 (BioGRID) [PMID 36898370]; SLC25A13 (BioGRID) [PMID 36898370]; SMOC1 (IntAct/BioGRID) [PMID 30561431].
TNIP1 interacts with SNIP1 (IntAct/BioGRID) [PMID 25416956, 31515488]; SPATA2 (IntAct/BioGRID) [PMID 27307491, 32296183]; SPOCK3 (IntAct/BioGRID) [PMID 30561431]; SQSTM1 (BioGRID) [PMID 33545068, 34079125]; SSX2IP (IntAct/BioGRID) [PMID 26638075]; STIL (BioGRID) [PMID 34079125]; STX12 (BioGRID) [PMID 36898370]; SULF2 (IntAct/BioGRID) [PMID 30561431]; SUMO2 (BioGRID) [PMID 21988832]; SYNC (IntAct/BioGRID) [PMID 28514442, 33961781]; SYNE3 (BioGRID) [PMID 34079125]; SYT6 (IntAct/BioGRID) [PMID 25416956]; TAF8 (BioGRID) [PMID 36898370]; TANK (IntAct/BioGRID) [PMID 30561431]; TAX1BP1 (IntAct/BioGRID) [PMID 21885437, 25416956, 30561431, 32296183, 33545068, 36898370]; TBK1 (IntAct/BioGRID) [PMID 21885437, 30561431]; TCEA2 (IntAct/BioGRID) [PMID 21516116, 25416956, 31515488, 32296183]; TCEANC (IntAct/BioGRID) [PMID 32296183]; TCEANC2 (IntAct/BioGRID) [PMID 25416956, 31515488]; TENM3 (IntAct/BioGRID) [PMID 30561431]; TEX14 (IntAct/BioGRID) [PMID 32707033]; TFCP2 (BioGRID) [PMID 36898370]; TGM1 (BioGRID) [PMID 36898370]; TMEM43 (BioGRID) [PMID 36898370]; TNF (IntAct/BioGRID) [PMID 20005846, 27307491, 27545878, 30561431].
TNIP1 interacts with TNFAIP3 (IntAct/BioGRID/HPRD) [PMID 10385526, 11389905, 12586352, 18029035, 21988832, 25165885 and 6 more]; TNFRSF1A (IntAct/BioGRID) [PMID 30420664, 30561431]; TNIP2 (IntAct/BioGRID/HPRD) [PMID 14743216, 30561431]; TNIP3 (IntAct/BioGRID) [PMID 25416956, 32296183]; TNNC2 (BioGRID) [PMID 33961781]; TNRC6C (BioGRID) [PMID 29395067]; TRADD (IntAct/BioGRID) [PMID 30561431]; TRAF1 (BioGRID) [PMID 25996949]; TRAF2 (IntAct/BioGRID) [PMID 30561431]; TRAF3 (BioGRID) [PMID 21885437]; TRAF6 (BioGRID) [PMID 36098982]; TRIR (BioGRID) [PMID 36898370]; TSG101 (IntAct/BioGRID) [PMID 32296183, 33961781, 36898370]; TTC39A (IntAct/BioGRID) [PMID 32296183]; TTF2 (BIND/IntAct/BioGRID/HPRD) [PMID 12927788, 32296183]; TUBA8 (BioGRID) [PMID 25416956]; TXLNA (IntAct/BioGRID) [PMID 25416956, 32296183]; TYRO3 (IntAct/BioGRID) [PMID 21516116, 31515488]; UBA1 (IntAct) [PMID 25260751]; UBC (BioGRID) [PMID 18212736, 19285159, 23032186, 28190767, 28319114, 33182596 and 1 more]; UBE2N (IntAct) [PMID 25260751]; UBE2V1 (IntAct) [PMID 25260751]; UBP1 (BioGRID) [PMID 36898370]; UEVLD (IntAct/BioGRID) [PMID 30561431]; ULK3 (IntAct/BioGRID) [PMID 30561431].
TNIP1 interacts with UMAD1 (IntAct/BioGRID) [PMID 30561431]; UNK (BioGRID) [PMID 29395067]; UQCRC1 (BioGRID) [PMID 36898370]; VDAC2 (BioGRID) [PMID 36898370]; VIM (BioGRID) [PMID 34079125]; VPS28 (BioGRID) [PMID 33961781]; VPS33B (IntAct/BioGRID) [PMID 25416956, 26871637, 32296183]; WTAP (IntAct/BioGRID) [PMID 32296183]; XPO1 (BioGRID) [PMID 26673895]; YARS1 (BioGRID) [PMID 36898370]; ZBTB25 (IntAct/BioGRID) [PMID 25416956, 32296183]; ZC3H14 (BioGRID) [PMID 33961781]; ZG16B (BioGRID) [PMID 36898370]; ZMAT2 (IntAct/BioGRID) [PMID 32296183]; ZNHIT1 (IntAct/BioGRID) [PMID 25416956].
TNIP1 is in a complex with BIRC3 (CORUM) [PMID 20005846]; CHUK (CORUM) [PMID 14743216, 20005846]; COPB2 (CORUM) [PMID 14743216]; IKBKB (CORUM) [PMID 20005846]; IKBKG (CORUM) [PMID 14743216, 20005846]; MAP3K7 (CORUM) [PMID 20005846]; NFKB1 (CORUM) [PMID 14743216]; NFKB2 (CORUM) [PMID 14743216]; NFKBIA (CORUM) [PMID 14743216]; NFKBIE (CORUM) [PMID 14743216]; RBCK1 (CORUM) [PMID 20005846]; REL (CORUM) [PMID 14743216]; RELA (CORUM) [PMID 14743216]; RIPK1 (CORUM) [PMID 20005846]; RNF31 (CORUM) [PMID 20005846]; SPAG9 (CORUM) [PMID 14743216]; TAB1 (CORUM) [PMID 20005846]; TAB2 (CORUM) [PMID 20005846]; TNF (CORUM) [PMID 20005846]; TNFRSF1A (CORUM) [PMID 20005846]; TNIP2 (CORUM) [PMID 14743216]; TRADD (CORUM) [PMID 20005846]; TRAF2 (CORUM) [PMID 20005846].